Organism: Staphylococcus aureus USA300
Source: iModulonDB, dataset staph_precise
Method: independent component analysis of an RNA expression compendium

Member genes:
- USA300HOU_RS01170: hypothetical protein
- USA300HOU_RS01965: toxin
- USA300HOU_RS02110: hypothetical protein
- USA300HOU_RS02180: hypothetical protein
- USA300HOU_RS02190: hypothetical protein
- sdrD (USA300HOU_RS02950): serine-aspartate repeat-containing protein D [Cell cycle control, cell division, chromosome partitioning]
- saeR (USA300HOU_RS03815): DNA-binding response regulator [Signal transduction mechanisms]
- USA300HOU_RS03820: hypothetical protein [Function unknown]
- USA300HOU_RS03825: hypothetical protein [Function unknown]
- USA300HOU_RS04275: coagulase
- USA300HOU_RS04280: hypothetical protein
- USA300HOU_RS04285: hypothetical protein
- nuC (USA300HOU_RS04290): thermonuclease [Replication, recombination and repair]
- USA300HOU_RS04500: hypothetical protein
- USA300HOU_RS05785: FPRL1 inhibitory protein
- USA300HOU_RS05855: hypothetical protein
- alD (USA300HOU_RS07360): alanine dehydrogenase [Amino acid transport and metabolism]
- USA300HOU_RS07740: hypothetical protein
- USA300HOU_RS07820: hypothetical protein
- USA300HOU_RS10520: MAP domain-containing protein
- USA300HOU_RS10525: MAP domain-containing protein
- hlB (USA300HOU_RS10530): hypothetical protein [Lipid transport and metabolism]
- USA300HOU_RS10550: hypothetical protein
- USA300HOU_RS10555: chemotaxis inhibitory protein
- hlgB (USA300HOU_RS10870): gamma-hemolysin subunit B [Cell wall/membrane/envelope biogenesis]
- hlgB (USA300HOU_RS10875): succinyl-diaminopimelate desuccinylase [Cell wall/membrane/envelope biogenesis]
- spA (USA300HOU_RS13085): immunoglobulin-binding protein sbi [Cell wall/membrane/envelope biogenesis]

iModulon: component 5 iModulon
Function: Virulence Expression
Category: Virulence
Overlap with the known regulon: precision 37%, recall 36%
